CFTR-AS1
Homo sapiens, Enrichr library lncHUB lncRNA Co-Expression

Set type: genes whose expression correlates most with the named gene across public RNA-seq samples
Resource: https://amp.pharm.mssm.edu/lnchub/

Genes (100):
- ANKRD61 (ankyrin repeat domain 61)
- ZNF891 (zinc finger protein 891)
- ADAM32 (ADAM metallopeptidase domain 32)
- UBE3D (ubiquitin protein ligase E3D)
- MTRNR2L4 (MT-RNR2 like 4 (pseudogene))
- TAS2R50 (taste 2 receptor member 50)
- PUS7L (pseudouridine synthase 7 like)
- PRSS48 (serine protease 48)
- PTBP3 (polypyrimidine tract binding protein 3)
- XIAP (X-linked inhibitor of apoptosis)
- TRIM2 (tripartite motif containing 2)
- N4BP2L2 (NEDD4 binding protein 2 like 2)
- DIAPH2 (diaphanous related formin 2)
- PLCB4 (phospholipase C beta 4)
- TAS2R13 (taste 2 receptor member 13)
- FRYL (FRY like transcription coactivator)
- RPS6KA3 (ribosomal protein S6 kinase A3)
- SLC35A3 (solute carrier family 35 member A3)
- SULT1B1 (sulfotransferase family 1B member 1)
- OR2D2 (olfactory receptor family 2 subfamily D member 2)
- SPIN2A (spindlin family member 2A)
- WDR74 (WD repeat domain 74)
- VMA21 (vacuolar ATPase assembly factor VMA21)
- GCNT7 (glucosaminyl (N-acetyl) transferase family member 7)
- ZNF518A (zinc finger protein 518A)
- CCDC144A (coiled-coil domain containing 144A)
- XPO4 (exportin 4)
- SLC9C1 (solute carrier family 9 member C1)
- TAS2R30 (taste 2 receptor member 30)
- OR10A5 (olfactory receptor family 10 subfamily A member 5)
- TMEM161B (transmembrane protein 161B)
- ZNF717 (zinc finger protein 717)
- POU5F2 (POU domain class 5, transcription factor 2)
- KCNRG (potassium channel regulator)
- SUGT1 (SGT1 assembly cochaperone of MIS12 kinetochore complex)
- SATB2 (SATB homeobox 2)
- TAS2R3 (taste 2 receptor member 3)
- HAPSTR1 (HUWE1 associated protein modifying stress responses)
- TMEM33 (transmembrane protein 33)
- OR10A2 (olfactory receptor family 10 subfamily A member 2)
- DNAJB14 (DnaJ heat shock protein family (Hsp40) member B14)
- KDM7A (lysine demethylase 7A)
- ZNF283 (zinc finger protein 283)
- OR2AG1 (olfactory receptor family 2 subfamily AG member 1)
- ZNF852 (zinc finger protein 852)
- CD200R1L (CD200 receptor 1 like)
- GLIPR1L1 (GLIPR1 like 1)
- NEBL (nebulette)
- DGKH (diacylglycerol kinase eta)
- RBM41 (RNA binding motif protein 41)
- NFAT5 (nuclear factor of activated T cells 5)
- SCML1 (Scm polycomb group protein like 1)
- RLIM (ring finger protein, LIM domain interacting)
- OCLM
- INO80D (INO80 complex subunit D)
- SPMIP2 (sperm microtubule inner protein 2)
- PBOV1 (prostate and breast cancer overexpressed 1)
- SHPRH (SNF2 histone linker PHD RING helicase)
- LCOR (ligand dependent nuclear receptor corepressor)
- FRK (fyn related Src family tyrosine kinase)
- IL23R (interleukin 23 receptor)
- DIP2C-AS1 (DIP2C antisense RNA 1)
- LIN7C (lin-7 cell polarity scaffold C)
- VPS13A (vacuolar protein sorting 13 homolog A)
- BRWD3 (bromodomain and WD repeat domain containing 3)
- ZNF460 (zinc finger protein 460)
- NCR3LG1 (natural killer cell cytotoxicity receptor 3 ligand 1)
- CCDC122 (coiled-coil domain containing 122)
- ROCK2 (Rho associated coiled-coil containing protein kinase 2)
- USP45 (ubiquitin specific peptidase 45)
- OR1B1 (olfactory receptor family 1 subfamily B member 1)
- GDAP2 (ganglioside induced differentiation associated protein 2)
- GPR82 (G protein-coupled receptor 82)
- POF1B (POF1B actin binding protein)
- GPCPD1 (glycerophosphocholine phosphodiesterase 1)
- ARL13A (ARF like GTPase 13A)
- TAS2R4 (taste 2 receptor member 4)
- DGKI (diacylglycerol kinase iota)
- NUFIP2 (nuclear FMR1 interacting protein 2)
- FSIP2 (fibrous sheath interacting protein 2)
- UBN2 (ubinuclein 2)
- TRIM13 (tripartite motif containing 13)
- OR6A2 (olfactory receptor family 6 subfamily A member 2)
- SLC12A2 (solute carrier family 12 member 2)
- GPR52 (G protein-coupled receptor 52)
- OR1N2 (olfactory receptor family 1 subfamily N member 2)
- EEA1 (early endosome antigen 1)
- ZNF91 (zinc finger protein 91)
- PRELID2 (PRELI domain containing 2)
- ACTR3C (actin related protein 3C)
- TYW5 (tRNA-yW synthesizing protein 5)
- ZNF800 (zinc finger protein 800)
- APOOL (apolipoprotein O like)
- PHC3 (polyhomeotic homolog 3)
- LARP4 (La ribonucleoprotein 4)
- CARNMT1 (carnosine N-methyltransferase 1)
- MTMR8 (myotubularin related protein 8)
- ADAM20 (ADAM metallopeptidase domain 20)
- GPR18 (G protein-coupled receptor 18)
- PLEKHA3 (pleckstrin homology domain containing A3)
